CNGA1-related retinopathy
Homo sapiens, GenCC gene-disease validity submissions

Identifier: MONDO:0800405

Genes (1):
- CNGA1 (cyclic nucleotide gated channel subunit alpha 1): definitive (autosomal recessive, ClinGen) PMID:7479749 PMID:12362048
